Hypertelorism (part 3 of 3)
Homo sapiens, Human Phenotype Ontology gene annotations

Interpupillary distance more than 2 SD above the mean (alternatively, the appearance of an increased interpupillary distance or widely spaced eyes).

Identifier: HP:0000316
Synonyms: Excessive orbital separation; Increased distance between eye sockets; Increased distance between eyes; Increased interpupillary distance; Ocular hypertelorism; Wide-set eyes
Parent terms: is a Abnormality of globe location

Genes with this phenotype in their diseases, continued:
- GJA1 (gap junction protein alpha 1): Oculodentodigital dysplasia (ORPHA:2710, frequent); craniometaphyseal dysplasia, autosomal recessive (OMIM:218400, 5/5); Craniometaphyseal dysplasia (ORPHA:1522, very frequent)
- IGLL1: Autosomal non-syndromic agammaglobulinemia (ORPHA:33110, occasional)
- COL11A1: Marshall syndrome (ORPHA:560, very frequent); Marshall syndrome (OMIM:154780); Fibrochondrogenesis (ORPHA:2021, occasional)
- WDR26: Skraban-Deardorff syndrome (OMIM:617616, 5/15)
- PLCB3: spondylometaphyseal dysplasia with corneal dystrophy (OMIM:618961, 2/2)
- PLP1: Pelizaeus-Merzbacher disease in female carriers (ORPHA:280229, occasional)
- HBA2: Alpha-thalassemia-intellectual disability syndrome linked to chromosome 16 (ORPHA:98791, frequent)
- TBCE: autosomal recessive Kenny-Caffey syndrome (OMIM:244460); Autosomal recessive Kenny-Caffey syndrome (ORPHA:93324, frequent)
- ADAMTSL2: Geleophysic dysplasia (ORPHA:2623, occasional)
- XRCC2: Fanconi anemia (ORPHA:84, occasional)
- MKS1 (MKS transition zone complex subunit 1): Bardet-Biedl syndrome (ORPHA:110, occasional); Meckel syndrome (ORPHA:564, frequent); Joubert syndrome 28 (OMIM:617121, 1/2); 1 more
- XYLT2: Spondylo-ocular syndrome (ORPHA:85194, very frequent)
- RAC3: neurodevelopmental disorder with structural brain anomalies and dysmorphic facies (OMIM:618577, 11/11)
- AGA: Aspartylglucosaminuria (ORPHA:93, very frequent)
- UMPS: Hereditary orotic aciduria (ORPHA:30, frequent)
- FUCA1: fucosidosis (OMIM:230000, 2/2)
- NKX2-6: conotruncal heart malformations (OMIM:217095, occasional)
- SMG9: heart and brain malformation syndrome (OMIM:616920, 1/2)
- COL1A2: Arthrochalasia Ehlers-Danlos syndrome (ORPHA:1899, frequent)
- GATA1: Diamond-Blackfan anemia (ORPHA:124, very rare)
- FOXF1: alveolar capillary dysplasia with misalignment of pulmonary veins (OMIM:265380, 1/37)
- WNT5A: autosomal dominant Robinow syndrome 1 (OMIM:180700, 2/6); Autosomal dominant Robinow syndrome (ORPHA:3107, very frequent)
- KATNB1: Lissencephaly syndrome, Norman-Roberts type (ORPHA:89844, very frequent)
- PAX3: craniofacial-deafness-hand syndrome (OMIM:122880); Craniofacial-deafness-hand syndrome (ORPHA:1529, very frequent); Waardenburg syndrome type 1 (OMIM:193500)
- FGF20: Renal agenesis, bilateral (ORPHA:1848, very frequent)
- EED: Cohen-Gibson syndrome (OMIM:617561, 1/1)
- HUWE1: intellectual developmental disorder, X-linked, syndromic, Turner type (OMIM:309590, 7/21)
- POLR1A: Burn-McKeown syndrome (ORPHA:1200, very frequent); acrofacial dysostosis Cincinnati type (OMIM:616462, 9/16)
- RAD51C: Fanconi anemia (ORPHA:84, occasional)
- FLNB: Larsen syndrome (ORPHA:503, very frequent); spondylocarpotarsal synostosis syndrome (OMIM:272460); Atelosteogenesis type I (ORPHA:1190, occasional); 2 more
- CEP120: short-rib thoracic dysplasia 13 with or without polydactyly (OMIM:616300, 1/2)
- RPS7: Diamond-Blackfan anemia (ORPHA:124, very rare); Diamond-Blackfan anemia 8 (OMIM:612563)
- RPS28: Diamond-Blackfan anemia (ORPHA:124, very rare)
- NEK1: orofaciodigital syndrome II (OMIM:252100)
- DBR1: xerosis and growth failure with immune and pulmonary dysfunction syndrome (OMIM:620510, 1/4); Trichothiodystrophy (ORPHA:33364, occasional)
- FGFR1: osteoglophonic dysplasia (OMIM:166250, 1/2); Pfeiffer syndrome type 1 (ORPHA:93258, very frequent); Hartsfield syndrome (ORPHA:2117, very frequent); 4 more
- PIK3CD: Autosomal non-syndromic agammaglobulinemia (ORPHA:33110, occasional); Roifman-Chitayat Syndrome (OMIM:613328); Combined immunodeficiency with facio-oculo-skeletal anomalies (ORPHA:221139, frequent)
- RNF2 (ring finger protein 2): Luo-Schoch-Yamamoto syndrome (OMIM:619460, 2/2)
- IL11RA: craniosynostosis and dental anomalies (OMIM:614188, occasional)
- COX7B: linear skin defects with multiple congenital anomalies 2 (OMIM:300887, frequent)
- POLR2A: neurodevelopmental disorder with hypotonia and variable intellectual and behavioral abnormalities (OMIM:618603, 6/16)
- SPI1 (Spi-1 proto-oncogene): Autosomal non-syndromic agammaglobulinemia (ORPHA:33110, occasional)
- RAP1B: thrombocytopenia 11 with multiple congenital anomalies and dysmorphic facies (OMIM:620654, 1/5)
- LTBP4: cutis laxa with severe pulmonary, gastrointestinal and urinary anomalies (OMIM:613177, 2/2)
- PIGY: Hyperphosphatasia-intellectual disability syndrome (ORPHA:247262, very frequent)
- DUSP6: Normosmic congenital hypogonadotropic hypogonadism (ORPHA:432, occasional)
- HEY2: Familial thoracic aortic aneurysm and aortic dissection (ORPHA:91387, occasional)
- ANTXR1: GAPO syndrome (OMIM:230740, 4/4); GAPO syndrome (ORPHA:2067, very frequent)
- BBS4: Bardet-Biedl syndrome (ORPHA:110, occasional)
- TRIO: intellectual developmental disorder, autosomal dominant 44, with microcephaly (OMIM:617061, 1/14); intellectual developmental disorder, autosomal dominant 63, with macrocephaly (OMIM:618825, 1/7)
- AIFM1: spondyloepimetaphyseal dysplasia, Bieganski type (OMIM:300232, 4/4)
- CHRNA7: chromosome 15q13.3 microdeletion syndrome (OMIM:612001, 3/19)
- MOCS1: sulfite oxidase deficiency due to molybdenum cofactor deficiency type A (OMIM:252150)
- ZIC3: heterotaxy, visceral, 1, X-linked (OMIM:306955)
- LRP4: Cenani-Lenz syndrome (ORPHA:3258, frequent); sclerosteosis 2 (OMIM:614305); Cenani-Lenz syndactyly syndrome (OMIM:212780, 7/12)
- FRYL: Pan-Chung-Bellen syndrome (OMIM:621049, 1/14)
- CDCA7 (cell division cycle associated 7): immunodeficiency-centromeric instability-facial anomalies syndrome 3 (OMIM:616910); ICF syndrome (ORPHA:2268, occasional)
- CHRNA1: lethal multiple pterygium syndrome (OMIM:253290)
- BORCS8: neurodegeneration, infantile-onset, with optic atrophy and brain abnormalities (OMIM:620987, 3/5)
- FBXL4: mitochondrial DNA depletion syndrome 13 (OMIM:615471, 8/66)
- TBX15: pelviscapular dysplasia (OMIM:260660, 2/2); Pelviscapular dysplasia (ORPHA:93333, frequent)
- OTUD5: multiple congenital anomalies-neurodevelopmental syndrome, X-linked (OMIM:301056, 5/10)
- GP1BB: 22q11.2 deletion syndrome (ORPHA:567, occasional)
- SLC35C1: Leukocyte adhesion deficiency type II (ORPHA:99843, occasional)
- WDR11: Normosmic congenital hypogonadotropic hypogonadism (ORPHA:432, occasional)
- GLB1 (galactosidase beta 1): GM1 gangliosidosis type 1 (OMIM:230500)
- TMEM216 (transmembrane protein 216): Joubert syndrome 2 (OMIM:608091); Meckel syndrome (ORPHA:564, frequent); Orofaciodigital syndrome type 6 (ORPHA:2754, frequent)
- TDO2: familial hypertryptophanemia (OMIM:600627)
- H3-3A (H3.3 histone A): Bryant-Li-Bhoj neurodevelopmental syndrome 1 (OMIM:619720, 8/33)
- EDEM3: congenital disorder of glycosylation, type 2v (OMIM:619493, 2/12)
- KIFBP (kinesin family binding protein): Goldberg-Shprintzen megacolon syndrome (ORPHA:66629, occasional)
- POLR1C: Treacher-Collins syndrome (ORPHA:861, occasional)
- WAC: Facial dysmorphism-developmental delay-behavioral abnormalities syndrome due to WAC point mutation (ORPHA:466950, occasional); DeSanto-Shinawi syndrome due to WAC point mutation (OMIM:616708)
- H4C11 (H4 clustered histone 11): Tessadori-van Haaften neurodevelopmental syndrome 2 (OMIM:619759, 1/1)
- ZFX: intellectual developmental disorder, X-linked, syndromic 37 (OMIM:301118, 1/18)
- CEP290: Bardet-Biedl syndrome (ORPHA:110, occasional); Meckel syndrome (ORPHA:564, frequent)
- CSPP1: Meckel syndrome (ORPHA:564, frequent); Joubert syndrome 21 (OMIM:615636, 4/19); Joubert syndrome with Jeune asphyxiating thoracic dystrophy (ORPHA:397715, occasional)
- SLC25A24: Gorlin-Chaudhry-Moss syndrome (ORPHA:2095, very frequent); Fontaine progeroid syndrome (OMIM:612289)
- FOXC1: Axenfeld-Rieger syndrome (ORPHA:782, occasional); Axenfeld-Rieger syndrome type 3 (OMIM:602482, 5/9)
- ZMYM2: neurodevelopmental-craniofacial syndrome with variable renal and cardiac abnormalities (OMIM:619522, 3/19)
- RAD21: Cornelia de Lange syndrome 4 (OMIM:614701, 1/3)
- RAB34: orofaciodigital syndrome 20 (OMIM:620718, 2/4)
- KLHL20: neurodevelopmental disorder with early-onset seizures, facial dysmorphism, and behavioral abnormalities (OMIM:621390, 6/14)
- FAM149B1: Orofaciodigital syndrome type 6 (ORPHA:2754, frequent)
- EBF3: hypotonia, ataxia, and delayed development syndrome (OMIM:617330, 3/18)
- FLNA: Otopalatodigital syndrome type 1 (ORPHA:90650, very frequent); Otopalatodigital syndrome type 2 (ORPHA:90652, very frequent); Frontometaphyseal dysplasia (ORPHA:1826, very frequent); 10 more
- LRPPRC: congenital lactic acidosis, Saguenay-Lac-Saint-Jean type (OMIM:220111)
- ATP6V1E1: autosomal recessive cutis laxa type 2C (OMIM:617402, 5/6); Autosomal recessive cutis laxa type 2, classic type (ORPHA:357074, very frequent)
- KICS2: autosomal recessive intellectual developmental disorder 83 (OMIM:621100, 1/6)
- DOT1L: Nil-Deshwar neurodevelopmental syndrome (OMIM:621265, 4/9)
- PEPD: prolidase deficiency (OMIM:170100, 4/4); Prolidase deficiency (ORPHA:742, frequent)
- YWHAE (tyrosine 3-monooxygenase/tryptophan 5-monooxygenase activation protein epsilon): 17p13.3 microduplication syndrome (ORPHA:217385, very frequent)
- WDR35: cranioectodermal dysplasia 2 (OMIM:613610, 2/2)
- CHD7: CHARGE syndrome (ORPHA:138, occasional); CHARGE syndrome (OMIM:214800); Normosmic congenital hypogonadotropic hypogonadism (ORPHA:432, occasional)
- DNMT3A: Tatton-Brown-Rahman syndrome (ORPHA:404443, very rare); Tatton-Brown-Rahman overgrowth syndrome (OMIM:615879, 1/1)
- FBXO11: intellectual developmental disorder with dysmorphic facies and behavioral abnormalities (OMIM:618089, 3/20)
- RSPRY1: Progressive spondyloepimetaphyseal dysplasia-short stature-short fourth metatarsals-intellectual disability syndrome (ORPHA:457395, very frequent); progressive spondyloepimetaphyseal dysplasia-short stature-short fourth metatarsals-intellectual disability syndrome (OMIM:616723, 1/1)
- TP53RK (TP53 regulating kinase): Galloway-Mowat syndrome (ORPHA:2065, occasional); Galloway-Mowat syndrome 4 (OMIM:617730, 1/4)
- GBA1 (glucosylceramidase beta 1): Gaucher disease perinatal lethal (OMIM:608013)
- SEC24C: 22q11.2 deletion syndrome (ORPHA:567, occasional)
- COG3: congenital disorder of glycosylation, type IIbb (OMIM:620546, 1/4)
- PARS2: developmental and epileptic encephalopathy, 75 (OMIM:618437)
- PIK3R1: SHORT syndrome (ORPHA:3163, occasional); Autosomal non-syndromic agammaglobulinemia (ORPHA:33110, occasional)
- TPM3: Intermediate nemaline myopathy (ORPHA:171433, occasional); Childhood-onset nemaline myopathy (ORPHA:171439, occasional)
- SHOC2: Noonan syndrome-like disorder with loose anagen hair (ORPHA:2701, occasional); Noonan syndrome-like disorder with loose anagen hair 1 (OMIM:607721, 26/33)
- NSD1: Deletion 5q35 syndrome (ORPHA:1627, frequent); Sotos syndrome (OMIM:117550, 13/13); Weaver syndrome (ORPHA:3447, very frequent)
- NEDD4L: periventricular nodular heterotopia 7 (OMIM:617201, 1/7)
- POC1A: short stature-onychodysplasia-facial dysmorphism-hypotrichosis syndrome (OMIM:614813, 5/5)
- PACS1: Schuurs-Hoeijmakers syndrome (OMIM:615009); Schuurs-Hoeijmakers syndrome (ORPHA:329224, frequent)
- TOGARAM1: Joubert syndrome 37 (OMIM:619185, 2/5)
- ELN: Familial thoracic aortic aneurysm and aortic dissection (ORPHA:91387, occasional)
- EPG5: Vici syndrome (ORPHA:1493, occasional); Vici syndrome (OMIM:242840, 2/27)
- NSMCE3: lung disease, immunodeficiency, and chromosome breakage syndrome; (OMIM:617241, 1/4)
- EMX2: Normosmic congenital hypogonadotropic hypogonadism (ORPHA:432, occasional)
- INTS1: neurodevelopmental disorder with cataracts, poor growth, and dysmorphic facies (OMIM:618571, 7/8)
- SEC24D: Cole-Carpenter syndrome 2 (OMIM:616294)
- PROKR2 (prokineticin receptor 2): Normosmic congenital hypogonadotropic hypogonadism (ORPHA:432, occasional)
- CNTNAP2: cortical dysplasia-focal epilepsy syndrome (OMIM:610042, 1/8); CNTNAP2-related developmental and epileptic encephalopathy (ORPHA:163681, occasional)
- GTF2E2: Trichothiodystrophy (ORPHA:33364, occasional)
- EMC1: cerebellar atrophy, visual impairment, and psychomotor retardation; (OMIM:616875, 1/7)
- RPL15: Diamond-Blackfan anemia (ORPHA:124, very rare)
- TWIST1: Saethre-Chotzen syndrome (ORPHA:794, frequent); Robinow-Sorauf syndrome (OMIM:180750); Saethre-Chotzen syndrome (OMIM:101400); 2 more
- IFT172 (intraflagellar transport 172): Bardet-Biedl syndrome (ORPHA:110, occasional)
- TRRAP: developmental delay with or without dysmorphic facies and autism (OMIM:618454)
- ALG8: ALG8-congenital disorder of glycosylation (OMIM:608104, 1/3); ALG8-CDG (ORPHA:79325, occasional)
- FAM111A: Autosomal dominant Kenny-Caffey syndrome (ORPHA:93325, frequent)
- EIF5A: Faundes-Banka syndrome (OMIM:619376, 1/7)
- MASP1: 3MC syndrome 1 (OMIM:257920, 6/9); 3MC syndrome (ORPHA:293843, frequent)
- KIF7: Acrocallosal syndrome (ORPHA:36, very frequent); Multiple epiphyseal dysplasia-macrocephaly-facial dysmorphism syndrome (ORPHA:166024, very frequent); Orofaciodigital syndrome type 6 (ORPHA:2754, frequent); 2 more
- DICER1: global developmental delay - lung cysts - overgrowth - Wilms tumor syndrome (OMIM:618272, 2/2)
- NEB: nemaline myopathy 2 (OMIM:256030); Intermediate nemaline myopathy (ORPHA:171433, occasional); Childhood-onset nemaline myopathy (ORPHA:171439, occasional)
- BCORL1: Shukla-Vernon syndrome (OMIM:301029, 2/5)
- KPTN: macrocephaly-developmental delay syndrome (OMIM:615637, 2/9)
- INPPL1: opsismodysplasia (OMIM:258480, 6/8)
- SOX6: Tolchin-Le Caignec syndrome (OMIM:618971, 2/19)
- RASA2: Noonan syndrome (ORPHA:648, very frequent)
- MEGF8: MEGF8-related Carpenter syndrome (OMIM:614976, 4/5); Carpenter syndrome (ORPHA:65759, very frequent)
- UBE2T (ubiquitin conjugating enzyme E2 T): Fanconi anemia (ORPHA:84, occasional)
- IPO8: VISS syndrome (OMIM:619472, 13/28); Loeys-Dietz syndrome (ORPHA:60030, frequent)
- TELO2: TELO2-related intellectual disability-neurodevelopmental disorder (ORPHA:488642, occasional)
- ALG6: ALG6-CDG (ORPHA:79320, occasional)
- ZNF292: intellectual developmental disorder, autosomal dominant 64 (OMIM:619188, 14/43)
- CHD8: intellectual developmental disorder with autism and macrocephaly (OMIM:615032, 11/18); 14q11.2 microduplication syndrome (ORPHA:261229, occasional)
- BRCA2: Fanconi anemia (ORPHA:84, occasional)
- HSPG2: Schwartz-Jampel syndrome type 1 (OMIM:255800, 1/3); Schwartz-Jampel syndrome (ORPHA:800, occasional)
- ACOX1: Peroxisomal acyl-CoA oxidase deficiency (ORPHA:2971, frequent); peroxisomal acyl-CoA oxidase deficiency (OMIM:264470, 2/3)
- CDK13: congenital heart defects, dysmorphic facial features, and intellectual developmental disorder (OMIM:617360, 4/7)
- HYAL2: Muggenthaler-Chowdhury-Chioza syndrome (OMIM:621063, 12/12)
- BBIP1: Bardet-Biedl syndrome (ORPHA:110, occasional)
- BMP2: 20p12.3 microdeletion syndrome (ORPHA:261295, very frequent)
- ADAMTS15: arthrogryposis, distal, type 12 (OMIM:620545, 1/5)
- EBP: MEND syndrome (ORPHA:401973, frequent); X-linked dominant chondrodysplasia punctata (ORPHA:35173, occasional)
- BRCC3: Moyamoya angiopathy-short stature-facial dysmorphism-hypergonadotropic hypogonadism syndrome (ORPHA:280679, frequent)
- STAMBP: microcephaly-capillary malformation syndrome (OMIM:614261)
- CNTN1: Compton-North congenital myopathy (OMIM:612540)
- STRADA: polyhydramnios, megalencephaly, and symptomatic epilepsy (OMIM:611087, 16/16)
- NXN: robinow syndrome, autosomal recessive 2 (OMIM:618529, 3/3); Autosomal recessive Robinow syndrome (ORPHA:1507, very frequent)
- PIGG: Wolf-Hirschhorn syndrome (ORPHA:280, very frequent); Early-onset epilepsy-intellectual disability-brain anomalies syndrome (ORPHA:488635, occasional)
- AUTS2: autism spectrum disorder due to AUTS2 deficiency (OMIM:615834, 10/23); Autism spectrum disorder due to AUTS2 deficiency (ORPHA:352490, frequent)
- NAA10: Ogden syndrome (OMIM:300855, 3/8)
- GATA6: conotruncal heart malformations (OMIM:217095, occasional)
- ERGIC1: Neurogenic arthrogryposis multiplex congenita (ORPHA:1143, occasional)
- RPS29: Diamond-Blackfan anemia (ORPHA:124, very rare)
- CCDC47: trichohepatoneurodevelopmental syndrome (OMIM:618268, 3/4)
- TSR2: Diamond-Blackfan anemia (ORPHA:124, very rare)
- NUP88: Fetal akinesia deformation sequence (ORPHA:994, frequent)
- TGDS: Catel-Manzke syndrome (OMIM:616145, 3/5); Pierre-Robin sequence-Manzke dysostosis-clinodactyly of the index finger syndrome (ORPHA:1388, occasional)
- FZD2: autosomal dominant omodysplasia (OMIM:164745, 2/2); Autosomal dominant Robinow syndrome (ORPHA:3107, very frequent); Autosomal dominant omodysplasia (ORPHA:93328, frequent)
- RBM10: TARP syndrome (OMIM:311900); TARP syndrome (ORPHA:2886, frequent)
- NR4A2: Developmental delay-language impairment-dopa responsive dystonia-parkinsonism syndrome due to 2q24 microdeletion (ORPHA:1617, frequent)
- FANCL: Fanconi anemia (ORPHA:84, occasional); Fanconi anemia complementation group L (OMIM:614083, 2/3)
- HEATR3: Diamond-Blackfan anemia (ORPHA:124, very rare); Diamond-Blackfan anemia 21 (OMIM:620072, 1/6)
- MAN1B1: MAN1B1-CDG (ORPHA:397941, frequent); Rafiq syndrome (OMIM:614202, 11/17)
- SEMA5A: Monosomy 5p syndrome (ORPHA:281, frequent)
- ACTG1: Baraitser-winter syndrome 2 (OMIM:614583, 7/8); Baraitser-Winter cerebrofrontofacial syndrome (ORPHA:2995, very frequent)
- HECTD4: neurodevelopmental disorder with seizures, spasticity, and complete or partial agenesis of the corpus callosum (OMIM:620250, 2/7)
- SLC25A12: developmental and epileptic encephalopathy, 39 (OMIM:612949, 1/2)
- ACY1: Aminoacylase 1 deficiency (ORPHA:137754, very rare); aminoacylase 1 deficiency (OMIM:609924)
- ZBTB18: intellectual developmental disorder, autosomal dominant 22 (OMIM:612337); Distal deletion 1q syndrome (ORPHA:36367, very frequent)
- FBN1: geleophysic dysplasia 2 (OMIM:614185); Shprintzen-Goldberg syndrome (ORPHA:2462, very frequent); Geleophysic dysplasia (ORPHA:2623, occasional); 1 more
- SPINT2: congenital secretory sodium diarrhea 3 (OMIM:270420, 3/22)
- AFF4: cognitive impairment - coarse facies - heart defects - obesity - pulmonary involvement - short stature - skeletal dysplasia syndrome (OMIM:616368, 1/3)
- LRRC8A: Autosomal non-syndromic agammaglobulinemia (ORPHA:33110, occasional); agammaglobulinemia 5, autosomal dominant (OMIM:613506)
- B3GAT3: Larsen-like syndrome, B3GAT3 type (OMIM:245600)
- PPP1CB: Noonan syndrome-like disorder with loose anagen hair (ORPHA:2701, occasional); Noonan syndrome-like disorder with loose anagen hair 2 (OMIM:617506, 9/14)
- COL1A1: Arthrochalasia Ehlers-Danlos syndrome (ORPHA:1899, frequent)
- SCLT1: Bardet-Biedl syndrome (ORPHA:110, occasional)
- MTOR: Macrocephaly-intellectual disability-neurodevelopmental disorder-small thorax syndrome (ORPHA:457485, occasional); macrocephaly-intellectual disability-neurodevelopmental disorder-small thorax syndrome (OMIM:616638, 4/4)
- COL27A1: Steel syndrome (OMIM:615155)
- PHACTR1: developmental and epileptic encephalopathy, 70 (OMIM:618298, 1/2)
- SEC23A (SEC23 homolog A, COPII component): craniolenticulosutural dysplasia (OMIM:607812, 4/4); Craniolenticulosutural dysplasia (ORPHA:50814, very frequent)
- IFT56: biliary, renal, neurologic, and skeletal syndrome (OMIM:619534, 1/6)
- SNAP29: CEDNIK syndrome (ORPHA:66631, very frequent); CEDNIK syndrome (OMIM:609528, 7/7)
- ARVCF (ARVCF delta catenin family member): 22q11.2 deletion syndrome (ORPHA:567, occasional)
- ZBTB24: immunodeficiency-centromeric instability-facial anomalies syndrome 2 (OMIM:614069); ICF syndrome (ORPHA:2268, occasional)
- RPL35: Diamond-Blackfan anemia (ORPHA:124, very rare)
- PRPS1 (phosphoribosyl pyrophosphate synthetase 1): X-linked intellectual disability-limb spasticity-retinal dystrophy-arginine vasopressin deficiency (ORPHA:423479, frequent)
- MARS1: spastic paraplegia 70, autosomal recessive (OMIM:620323, 2/2)
- BBS9 (Bardet-Biedl syndrome 9): Bardet-Biedl syndrome (ORPHA:110, occasional)
- PIEZO2: Marden-Walker syndrome (OMIM:248700)
- KDM6B: neurodevelopmental disorder with coarse facies and mild distal skeletal abnormalities (OMIM:618505, 5/5)
- SKIC3: trichohepatoenteric syndrome 1 (OMIM:222470, 32/32); Trichohepatoenteric syndrome (ORPHA:84064, frequent)
- NPHP1: Bardet-Biedl syndrome (ORPHA:110, occasional)
- TBX2: vertebral anomalies and variable endocrine and T-cell dysfunction (OMIM:618223, 3/4)
- DLX4: orofacial cleft 15 (OMIM:616788, 1/2)
- DVL1: autosomal dominant Robinow syndrome 2 (OMIM:616331, 15/16); autosomal dominant Robinow syndrome 1 (OMIM:180700, 2/6); Autosomal dominant Robinow syndrome (ORPHA:3107, very frequent)
- SCN1A: developmental and epileptic encephalopathy 6B (OMIM:619317, 1/9)
- PRDM5: Brittle cornea syndrome (ORPHA:90354, occasional)
- ERMARD: 6q terminal deletion syndrome (ORPHA:75857, very frequent)
- DDX6: intellectual developmental disorder with impaired language and dysmorphic facies (OMIM:618653, 2/4)
- YRDC: Galloway-Mowat syndrome (ORPHA:2065, occasional)
- FBXO31: intellectual developmental disorder, autosomal recessive 45 (OMIM:615979, 2/5)
- EPB41L1 (erythrocyte membrane protein band 4.1 like 1): intellectual disability, autosomal dominant 11 (OMIM:614257, 4/11)
- ERCC2: Trichothiodystrophy (ORPHA:33364, occasional)
- ADGRG6: lethal congenital contracture syndrome 9 (OMIM:616503, 1/4)
- CCDC32: cardiofacioneurodevelopmental syndrome (OMIM:619123, 1/2)
- SUPT7L: FISCHER-ZIRNSAK PROGEROID SYNDROME (OMIM:621130, 1/1)
- MACF1: lissencephaly 9 with complex brainstem malformation (OMIM:618325, 1/9)
- BGN: Meester-Loeys syndrome (OMIM:300989, 8/11)
- AMER1: osteopathia striata with cranial sclerosis (OMIM:300373)
- GLDN: Fetal akinesia deformation sequence (ORPHA:994, frequent)
- USB1: poikiloderma with neutropenia (OMIM:604173, 2/3)
- ASH1L: intellectual developmental disorder, autosomal dominant 52 (OMIM:617796, 2/6)
- SOS2: Noonan syndrome 9 (OMIM:616559); Noonan syndrome (ORPHA:648, very frequent)
- DVL3: Autosomal dominant Robinow syndrome (ORPHA:3107, very frequent); autosomal dominant Robinow syndrome 3 (OMIM:616894, 2/4)
- RPL9: Diamond-Blackfan anemia (ORPHA:124, very rare)
- SIAH1: Buratti-Harel syndrome (OMIM:619314, 5/5)
- ATRX: X-linked alpha-thalassemia-intellectual disability syndrome (ORPHA:847, very frequent); intellectual disability-hypotonic facies syndrome, X-linked, 1 (OMIM:309580); alpha-thalassemia/impaired intellectual development syndrome, X-linked (OMIM:301040, 1/1)
- PPP3CA: developmental and epileptic encephalopathy 91 (OMIM:617711, 3/6)
- DAND5: visceral heterotaxy 13 (OMIM:621079, 1/1)
- PUS1: myopathy, lactic acidosis, and sideroblastic anemia 1 (OMIM:600462, 1/2)
- MPLKIP: Trichothiodystrophy (ORPHA:33364, occasional)
- IRX5 (iroquois homeobox 5): craniofacial dysplasia - osteopenia syndrome (OMIM:611174, 5/5)
- KDM6A: Kabuki syndrome 1 (OMIM:147920, 2/7)
- SPART: Autosomal recessive spastic paraplegia type 20 (ORPHA:101000, frequent); Troyer syndrome (OMIM:275900)
- PIGV: hyperphosphatasia with impaired intellectual development syndrome 1 (OMIM:239300, 6/7); Hyperphosphatasia-intellectual disability syndrome (ORPHA:247262, very frequent)
- DEF6: immunodeficiency 87 and autoimmunity (OMIM:619573, 1/3)
- IGHM: Autosomal non-syndromic agammaglobulinemia (ORPHA:33110, occasional)
- CHSY1: temtamy preaxial brachydactyly syndrome (OMIM:605282)
- ANK1: 8p11.2 deletion syndrome (ORPHA:251066, occasional)
- SUPT16H: neurodevelopmental disorder with dysmorphic facies and thin corpus callosum (OMIM:619480, 2/5); 14q11.2 microduplication syndrome (ORPHA:261229, occasional)
- PRKG1: Familial thoracic aortic aneurysm and aortic dissection (ORPHA:91387, occasional)
- EHMT1: Kleefstra syndrome due to 9q34 microdeletion (ORPHA:96147, very frequent); Kleefstra syndrome 1 (OMIM:610253, frequent)
- NKX2-5: Deletion 5q35 syndrome (ORPHA:1627, frequent); conotruncal heart malformations (OMIM:217095, occasional)
- TRIM33: Dislocation of the hip-dysmorphism syndrome (ORPHA:2412, frequent)
- INTS11: neurodevelopmental disorder with motor and language delay, ocular defects, and brain abnormalities (OMIM:620428, 2/2)
- ATP6V0A2: wrinkly skin syndrome (OMIM:278250, 1/1); Wrinkly skin syndrome (ORPHA:2834, very frequent); Autosomal recessive cutis laxa type 2, classic type (ORPHA:357074, very frequent)
- ARID1B (AT-rich interaction domain 1B): 6q25.2q25.3 microdeletion syndrome (ORPHA:251056, frequent); Coffin-Siris syndrome 1 (OMIM:135900, 1/9)
- FAT4: Cerebrofacioarticular syndrome (ORPHA:314679, occasional); Hennekam syndrome (ORPHA:2136, very frequent); Hennekam lymphangiectasia-lymphedema syndrome 2 (OMIM:616006, 9/9); 1 more
- COLEC10: 3MC syndrome 3 (OMIM:248340, 2/7); 3MC syndrome (ORPHA:293843, frequent)
- PEX3: peroxisome biogenesis disorder 10A (Zellweger) (OMIM:614882)
- LZTR1: Noonan syndrome 10 (OMIM:616564, 16/17); Noonan syndrome 2 (OMIM:605275, 13/22); Noonan syndrome (ORPHA:648, very frequent)
- RET: Renal agenesis, bilateral (ORPHA:1848, very frequent)
- TASP1: Suleiman-El-Hattab syndrome (OMIM:618950, 4/4)
- RPL27: Diamond-Blackfan anemia (ORPHA:124, very rare)
- MRPS14: combined oxidative phosphorylation deficiency 38 (OMIM:618378, 1/1)
- PPP2R1A (protein phosphatase 2 scaffold subunit Aalpha): Houge-Janssens syndrome 2 (OMIM:616362); Houge-Janssens syndrome type 2 (ORPHA:457284, frequent)
- PEX1: peroxisome biogenesis disorder 1A (Zellweger) (OMIM:214100, 1/1)
- ITGA3: epidermolysis bullosa, junctional 7, with interstitial lung disease and nephrotic syndrome (OMIM:614748)
- GLI3: Greig cephalopolysyndactyly syndrome (ORPHA:380, frequent); Acrocallosal syndrome (ORPHA:36, very frequent); Pallister-Hall syndrome (ORPHA:672, frequent); 1 more
- IFT74 (intraflagellar transport 74): Bardet-Biedl syndrome (ORPHA:110, occasional)
- BBS12: Bardet-Biedl syndrome (ORPHA:110, occasional)
- ADAT3: Intellectual disability-strabismus syndrome (ORPHA:363528, occasional)
- NELFA: Wolf-Hirschhorn syndrome (ORPHA:280, very frequent)
- TOPORS: Orofaciodigital syndrome type 6 (ORPHA:2754, frequent)
- LAGE3: Galloway-Mowat syndrome (ORPHA:2065, occasional)
- WBP4: NEURODEVELOPMENTAL DISORDER WITH HYPOTONIA, FEEDING DIFFICULTIES, FACIAL DYSMORPHISM, AND BRAIN ABNORMALITIES (OMIM:620852, 6/8)
- FIG4: Yunis-Varon syndrome (ORPHA:3472, frequent); Yunis-Varon syndrome (OMIM:216340, 1/2)
- JARID2: developmental delay with variable intellectual disability and dysmorphic facies (OMIM:620098, 1/16)
- CC2D2A (coiled-coil and C2 domain containing 2A): Meckel syndrome (ORPHA:564, frequent)
- RPS6KA3: Coffin-Lowry syndrome (OMIM:303600, 1/1); Coffin-Lowry syndrome (ORPHA:192, very frequent); Symptomatic form of Coffin-Lowry syndrome in female carriers (ORPHA:276630, occasional)
- PPP1R12A: genitourinary and/or brain malformation syndrome (OMIM:618820, 2/12)
- GPAA1: Neurodevelopmental delay-seizures-ophthalmic anomalies-osteopenia-cerebellar atrophy syndrome (ORPHA:529665, frequent)
- PALB2: Fanconi anemia complementation group N (OMIM:610832, 11/11); Fanconi anemia (ORPHA:84, occasional)
- PPP2R5D: Houge-Janssens syndrome 1 (OMIM:616355)
- KDM5A: El Hayek-Chahrour neurodevelopmental disorder (OMIM:620820, 2/9)
- PRKACB: cardioacrofacial dysplasia 2 (OMIM:619143, 1/4)
- DPH2: Craniofacial dysplasia-short stature-ectodermal anomalies-intellectual disability syndrome (ORPHA:459061, occasional)
- TCIRG1: Dysosteosclerosis (ORPHA:1782, very frequent)
- HACE1: Spastic paraplegia-severe developmental delay-epilepsy syndrome (ORPHA:464282, frequent)
- GNPNAT1: rhizomelic dysplasia, Ain-Naz type (OMIM:619598, 1/6)
- FANCG (FA complementation group G): Fanconi anemia (ORPHA:84, occasional)
- MAP2K1: cardiofaciocutaneous syndrome 1 (OMIM:115150, 14/19); Cardiofaciocutaneous syndrome (ORPHA:1340, frequent); Noonan syndrome 1 (OMIM:163950, 68/135)
- FAAP100: Fanconi anemia complementation group X (OMIM:621258, 1/3); Fanconi anemia (ORPHA:84, occasional)
- HDAC4: neurodevelopmental disorder with central hypotonia and dysmorphic facies (OMIM:619797, 4/5)

Genes in whose patients this phenotype was looked for and not seen (10):
- EMILIN1 (elastin microfibril interfacer 1): arterial tortuosity-bone fragility syndrome (OMIM:620908, 0/4)
- GLI3 : polydactyly, postaxial, type A1 (OMIM:174200, 0/10)
- GORAB (golgin, RAB6 interacting): geroderma osteodysplasticum (OMIM:231070, 0/8)
- PTPN11 : metachondromatosis (OMIM:156250, 0/12)
- SEL1L (SEL1L adaptor subunit of SYVN1 ubiquitin ligase): progressive ataxia absent speech neurodevelopmental disorder with poor growth and dysmorphic facies (OMIM:621067, 0/3)
- SETD2 : autosomal dominant intellectual developmental disorder 70 (OMIM:620157, 0/3)
- TBC1D32 : retinitis pigmentosa 100 (OMIM:621280, 0/4)
- TGFBR1 : multiple self-healing squamous epithelioma (OMIM:132800, 0/18)
- WDPCP : heart defect - tongue hamartoma - polysyndactyly syndrome (OMIM:217085, 0/1)
- ZBTB20 (zinc finger and BTB domain containing 20): Primrose syndrome (OMIM:259050, 0/6)
